Organism: Caenorhabditis elegans
Source: WormEnrichr library GO Biological Process AutoRIF Predicted zscore
Set type: genes predicted for the term from their co-expression with genes already linked to it

Genes (200):
cdh-3, gogo-1, unc-70, aex-3, C11E4.6, nhr-25, ddr-2, unc-53, F46H5.4, rrc-1, bam-2, cdh-9, dpy-27, zag-1, F53B3.5, ptrn-1, apb-1, dpy-22, daf-3, F07C6.4, chts-1, F11D5.1, nsy-4, inx-5, klc-2,
somi-1, F47G4.4, vab-3, C35E7.4, dsh-1, dex-1, dip-2, syd-2, rsf-1, C16H3.3, mec-8, vab-15, tlp-1, ftt-2, ceh-27, cbp-1, ttbk-7, jac-1, pxd-1, sup-12, miz-1, Y67D8C.9, lrch-1, sax-3, faxc-1,
nsy-1, crb-1, smp-1, irx-1, F54E4.3, mig-15, W03G11.4, scd-1, hlh-30, hpk-1, kal-1, cwn-2, arrd-25, plx-2, ncam-1, lit-1, dpy-21, pha-4, ldb-1, sma-9, gid-2, fmil-1, mig-38, ptp-1, cst-1,
fln-2, unc-73, ceh-20, K09F5.6, madd-2, tmc-2, B0353.1, R04E5.8, igcm-3, ptp-3, F20C5.6, syd-1, B0198.3, tol-1, flcn-1, ebax-1, myrf-2, mig-10, hst-3.2, ced-11, F43B10.1, pes-4, ZK287.1, unc-5, lgl-1,
pros-1, frm-7, ttyh-1, zfp-1, zfh-2, T28D6.4, dys-1, F33G12.6, F10G8.8, rhgf-2, ten-1, unc-44, let-526, zig-10, C02B10.3, R03H10.2, osg-1, gei-4, zoo-1, unc-83, nlr-1, eri-12, gpb-1, sup-37, rig-1,
hbl-1, syg-1, unc-6, dgn-1, sdn-1, K01A2.3, bed-2, ifa-3, grdn-1, Y64G10A.7, nab-1, sup-26, F57A8.1, spc-1, attf-4, lin-17, lron-11, pat-9, rho-1, tag-278, let-19, F57G12.1, ttx-1, atgp-1, arrd-4,
jmjd-3.1, syg-2, agr-1, sem-4, dlg-1, mab-20, cey-1, afd-1, unc-112, chd-7, C06B8.7, ceh-34, atf-2, apl-1, unc-115, alg-1, din-1, slo-1, T09B4.5, lin-59, tsp-17, egl-30, egl-44, asd-2, exc-7,
toca-1, ddr-1, syd-9, efn-2, daf-19, egl-46, ceh-6, W06H8.6, F25F8.1, frm-2, pqn-41, ncx-3, ajm-1, toe-4, F14B4.1, elt-3, dep-1, F52G3.1, hlb-1, magi-1, shn-1, C05A9.2, C17H11.6, F26F12.3, set-19

Gene list: negative regulation of Wnt signaling pathway (GO:0030178)
